Organism: Homo sapiens
Source: miEAA, NPInter mature

microRNAs (45):
hsa-miR-548n, hsa-miR-494-3p, hsa-miR-519c-3p, hsa-miR-19b-1-5p, hsa-miR-182-3p, hsa-miR-567, hsa-miR-382-3p, hsa-miR-1246, hsa-miR-4295, hsa-miR-19b-2-5p, hsa-miR-490-3p, hsa-miR-301b-3p, hsa-miR-519a-3p, hsa-miR-548f-3p, hsa-miR-548a-3p, hsa-miR-3140-3p, hsa-miR-519b-3p, hsa-miR-154-3p, hsa-miR-19a-3p, hsa-miR-3122, hsa-miR-576-3p, hsa-miR-335-3p, hsa-miR-365a-3p, hsa-miR-628-3p, hsa-miR-3171,
hsa-miR-548d-3p, hsa-miR-20b-3p, hsa-miR-935, hsa-miR-3134, hsa-miR-548e-3p, hsa-miR-92a-1-5p, hsa-miR-3666, hsa-miR-548l, hsa-miR-670-3p, hsa-miR-483-3p, hsa-miR-4307, hsa-miR-3121-3p, hsa-miR-222-3p, hsa-miR-130a-3p, hsa-miR-331-3p, hsa-miR-454-3p, hsa-miR-130b-3p, hsa-miR-137-3p, hsa-miR-223-3p, hsa-miR-301a-3p

microRNA set: TNFSF10
